Organism: Homo sapiens
Source: Rat Genome Database disease ontology annotations
Evidence codes: EXP inferred from experiment; IAGP association of genotype and phenotype

Genes annotated directly (275):
- ABCA4: IAGP from ClinVar; IAGP from ClinVar PMID:10090887; IAGP from ClinVar PMID:10206579; 77 more
- ABCC6: IAGP from ClinVar PMID:10835643; IAGP from ClinVar PMID:11536079; IAGP from ClinVar PMID:16086317; 4 more
- ABHD12: IAGP from ClinVar; IAGP from ClinVar PMID:22938382; IAGP from ClinVar PMID:24027063; 2 more
- ACBD5: IAGP from ClinVar PMID:25741868
- ACO2: IAGP from ClinVar PMID:25741868
- ADAM9: IAGP from ClinVar PMID:25741868
- ADAMTS18: IAGP from ClinVar PMID:25741868
- ADGRA3: IAGP from ClinVar; IAGP from ClinVar PMID:25741868; IAGP from ClinVar PMID:28492532
- ADGRV1: IAGP from ClinVar; IAGP from ClinVar PMID:16199547; IAGP from ClinVar PMID:19357117; 7 more
- ADIPOR1: IAGP from ClinVar; IAGP from ClinVar PMID:17576681; IAGP from ClinVar PMID:25741868
- AFG3L2: IAGP from ClinVar PMID:25741868
- AGBL5 (AGBL carboxypeptidase 5): IAGP from ClinVar; IAGP from ClinVar PMID:17576681; IAGP from ClinVar PMID:25741868; 1 more
- AHI1: IAGP from ClinVar PMID:15322546; IAGP from ClinVar PMID:16155189; IAGP from ClinVar PMID:21937992; 2 more
- AHR: IAGP from ClinVar PMID:25741868
- AIPL1: IAGP from ClinVar; IAGP from ClinVar PMID:10615133; IAGP from ClinVar PMID:10873396; 4 more
- ALMS1: IAGP from ClinVar; IAGP from ClinVar PMID:11941369; IAGP from ClinVar PMID:11941370; 6 more
- AP5Z1: IAGP from ClinVar PMID:16199547; IAGP from ClinVar PMID:20613862; IAGP from ClinVar PMID:25741868
- ARHGEF18: IAGP from ClinVar; IAGP from ClinVar PMID:16199547; IAGP from ClinVar PMID:25741868; 1 more
- ARL2BP: IAGP from ClinVar; IAGP from ClinVar PMID:25741868
- ARL3: IAGP from ClinVar; IAGP from ClinVar PMID:25741868
- ARL6: IAGP from ClinVar; IAGP from ClinVar PMID:15258860; IAGP from ClinVar PMID:15314642; 3 more
- ARSG: IAGP from ClinVar PMID:25741868
- ASRGL1: IAGP from ClinVar PMID:25741868
- ATF6: IAGP from ClinVar PMID:25741868
- ATXN7: IAGP from ClinVar PMID:25741868
- BBS1: IAGP from ClinVar; IAGP from ClinVar PMID:12118255; IAGP from ClinVar PMID:25741868
- BBS10: IAGP from ClinVar PMID:20472660; IAGP from ClinVar PMID:25741868; IAGP from ClinVar PMID:28492532
- BBS12: IAGP from ClinVar; IAGP from ClinVar PMID:17160889; IAGP from ClinVar PMID:25741868
- BBS2: IAGP from ClinVar; IAGP from ClinVar PMID:11285252; IAGP from ClinVar PMID:11567139; 4 more
- BBS4: IAGP from ClinVar; IAGP from ClinVar PMID:11381270; IAGP from ClinVar PMID:17576681; 2 more
- BBS5: IAGP from ClinVar PMID:17576681
- BBS7: IAGP from ClinVar PMID:12567324; IAGP from ClinVar PMID:25741868
- BBS9: IAGP from ClinVar PMID:16380913; IAGP from ClinVar PMID:24849935; IAGP from ClinVar PMID:25741868; 1 more
- BEST1: IAGP from ClinVar; IAGP from ClinVar PMID:10331951; IAGP from ClinVar PMID:10394929; 34 more
- C3: IAGP from ClinVar PMID:25741868
- CA4: IAGP from ClinVar; IAGP from ClinVar PMID:17652713; IAGP from ClinVar PMID:28492532; 1 more
- CABP4: IAGP from ClinVar; IAGP from ClinVar PMID:25307992; IAGP from ClinVar PMID:25741868; 1 more
- CACNA1F: IAGP from ClinVar; IAGP from ClinVar PMID:10900517; IAGP from ClinVar PMID:11281458; 5 more
- CACNA2D4: IAGP from ClinVar; IAGP from ClinVar PMID:16199547; IAGP from ClinVar PMID:17576681; 3 more
- CAPN5: IAGP from ClinVar PMID:17576681; IAGP from ClinVar PMID:25741868; IAGP from ClinVar PMID:28492532
- CC2D2A (coiled-coil and C2 domain containing 2A): IAGP from ClinVar PMID:17576681; IAGP from ClinVar PMID:19466712; IAGP from ClinVar PMID:25741868
- CCDC51: IAGP from ClinVar PMID:25741868
- CCT2: IAGP from ClinVar PMID:25741868
- CDH23: IAGP from ClinVar; IAGP from ClinVar PMID:11138009; IAGP from ClinVar PMID:12075507; 6 more
- CDH3: IAGP from ClinVar; IAGP from ClinVar PMID:12445216; IAGP from ClinVar PMID:15805154; 1 more
- CDHR1: IAGP from ClinVar; IAGP from ClinVar PMID:16199547; IAGP from ClinVar PMID:20087419; 2 more
- CEMIP2: IAGP from ClinVar PMID:25741868
- CEP164: IAGP from ClinVar PMID:22863007; IAGP from ClinVar PMID:25741868
- CEP250 (centrosomal protein 250): IAGP from ClinVar PMID:24780881; IAGP from ClinVar PMID:25741868
- CEP290: IAGP from ClinVar; IAGP from ClinVar PMID:16199547; IAGP from ClinVar PMID:16682970; 4 more
- CEP78: IAGP from ClinVar; IAGP from ClinVar PMID:16199547; IAGP from ClinVar PMID:25741868; 1 more
- CERKL: IAGP from ClinVar; IAGP from ClinVar PMID:14681825; IAGP from ClinVar PMID:18978954; 2 more
- CFAP410: IAGP from ClinVar PMID:16199547; IAGP from ClinVar PMID:17576681; IAGP from ClinVar PMID:23105016; 3 more
- CFAP418: IAGP from ClinVar; IAGP from ClinVar PMID:25113443; IAGP from ClinVar PMID:25741868; 1 more
- CFH: IAGP from ClinVar PMID:11158219; IAGP from ClinVar PMID:16968692; IAGP from ClinVar PMID:25741868
- CHM: IAGP from ClinVar; IAGP from ClinVar PMID:1044764; IAGP from ClinVar PMID:10447648; 16 more
- CIB2: IAGP from ClinVar PMID:25741868
- CIT: IAGP from ClinVar PMID:25741868
- CLCC1 (chloride channel CLIC like 1): IAGP from ClinVar PMID:25741868
- CLCN3: IAGP from ClinVar PMID:25741868
- CLN3 (CLN3 lysosomal/endosomal transmembrane protein, battenin): IAGP from ClinVar; IAGP from ClinVar PMID:10332042; IAGP from ClinVar PMID:25741868
- CLN5: IAGP from ClinVar PMID:25741868
- CLRN1: IAGP from ClinVar; IAGP from ClinVar PMID:11524702; IAGP from ClinVar PMID:12080385; 3 more
- CNGA3: IAGP from ClinVar; IAGP from ClinVar PMID:11536077; IAGP from ClinVar PMID:14757870; 6 more
- CNGB1: IAGP from ClinVar; IAGP from ClinVar PMID:15557452; IAGP from ClinVar PMID:21147909; 6 more
- CNGB3: IAGP from ClinVar; IAGP from ClinVar PMID:10888875; IAGP from ClinVar PMID:10958649; 5 more
- CNNM4: IAGP from ClinVar PMID:19200525; IAGP from ClinVar PMID:25741868
- COL11A1: IAGP from ClinVar PMID:25741868
- COL11A2: IAGP from ClinVar; IAGP from ClinVar PMID:28492532
- COL18A1: IAGP from ClinVar; IAGP from ClinVar PMID:12415512
- COL2A1: IAGP from ClinVar PMID:10706362; IAGP from ClinVar PMID:25741868
- COL9A1: IAGP from ClinVar PMID:25741868
- CRB1: IAGP from ClinVar; IAGP from ClinVar PMID:10508521; IAGP from ClinVar PMID:11389483; 20 more
- CRX: IAGP from ClinVar; IAGP from ClinVar PMID:11971869; IAGP from ClinVar PMID:21602930; 7 more
- CSPP1: IAGP from ClinVar PMID:25741868
- CTNNA1: IAGP from ClinVar PMID:25741868; IAGP from ClinVar PMID:28492532
- CWC27: IAGP from ClinVar PMID:25741868; IAGP from ClinVar PMID:28285769
- CYP4V2: IAGP from ClinVar; IAGP from ClinVar PMID:15042513; IAGP from ClinVar PMID:16179904; 3 more
- DHDDS: IAGP from ClinVar; IAGP from ClinVar PMID:25741868
- DHX38: IAGP from ClinVar; IAGP from ClinVar PMID:17576681; IAGP from ClinVar PMID:25741868; 1 more
- DNAJC30: IAGP from ClinVar PMID:25741868
- DNM1L (dynamin 1L): IAGP from ClinVar PMID:25741868
- DRAM2: IAGP from ClinVar PMID:16199547; IAGP from ClinVar PMID:25741868; IAGP from ClinVar PMID:25983245; 1 more
- DTHD1: IAGP from ClinVar PMID:25741868; IAGP from ClinVar PMID:28492532
- DYNC2H1: IAGP from ClinVar PMID:22499340; IAGP from ClinVar PMID:25492405; IAGP from ClinVar PMID:25741868
- DYNC2I2: IAGP from ClinVar PMID:25741868
- EFEMP1: IAGP from ClinVar PMID:25741868; IAGP from ClinVar PMID:28492532
- ELOVL4 (ELOVL fatty acid elongase 4): IAGP from ClinVar PMID:25741868
- EMC1: IAGP from ClinVar; IAGP from ClinVar PMID:25741868; IAGP from ClinVar PMID:28492532
- ESPN: IAGP from ClinVar PMID:24033266; IAGP from ClinVar PMID:25741868
- EXOSC2: IAGP from ClinVar PMID:25741868
- EYS: IAGP from ClinVar; IAGP from ClinVar PMID:16199547; IAGP from ClinVar PMID:17576681; 11 more
- FAM161A: IAGP from ClinVar; IAGP from ClinVar PMID:20705278; IAGP from ClinVar PMID:25741868; 1 more
- FBLN5: IAGP from ClinVar PMID:25741868
- FDXR: IAGP from ClinVar PMID:25741868
- FLVCR1: IAGP from ClinVar; IAGP from ClinVar PMID:17576681; IAGP from ClinVar PMID:23591405; 3 more
- FRMD7: IAGP from ClinVar; IAGP from ClinVar PMID:25741868
- FSCN2: IAGP from ClinVar; IAGP from ClinVar PMID:28492532
- FZD4: IAGP from ClinVar PMID:14507768; IAGP from ClinVar PMID:15223780
- GDF6: IAGP from ClinVar PMID:18425797; IAGP from ClinVar PMID:25741868
- GNAT1: IAGP from ClinVar; IAGP from ClinVar PMID:11095744; IAGP from ClinVar PMID:25741868
- GNAT2: IAGP from ClinVar; IAGP from ClinVar PMID:12077706; IAGP from ClinVar PMID:25741868
- GNB3: IAGP from ClinVar PMID:25741868
- GNPTG (N-acetylglucosamine-1-phosphate transferase subunit gamma): IAGP from ClinVar PMID:25741868
- GPR179: IAGP from ClinVar; IAGP from ClinVar PMID:22325361; IAGP from ClinVar PMID:25741868; 1 more
- GRK1: IAGP from ClinVar PMID:22959359; IAGP from ClinVar PMID:25741868
- GRM6: IAGP from ClinVar PMID:25741868
- GUCA1B: IAGP from ClinVar; IAGP from ClinVar PMID:25741868
- GUCY2D: IAGP from ClinVar; IAGP from ClinVar PMID:10766140; IAGP from ClinVar PMID:10951519; 10 more
- HARS1: IAGP from ClinVar PMID:25741868; IAGP from ClinVar PMID:28492532
- HGSNAT: IAGP from ClinVar; IAGP from ClinVar PMID:17033958; IAGP from ClinVar PMID:17576681; 3 more
- HK1: IAGP from ClinVar; IAGP from ClinVar PMID:25190649; IAGP from ClinVar PMID:25741868; 1 more
- HMX1: IAGP from ClinVar PMID:25741868
- IDH3A: IAGP from ClinVar PMID:25741868
- IDH3B: IAGP from ClinVar; IAGP from ClinVar PMID:25741868
- IFT140: IAGP from ClinVar; IAGP from ClinVar PMID:16199547; IAGP from ClinVar PMID:22503633; 3 more
- IFT172: IAGP from ClinVar; IAGP from ClinVar PMID:17576681; IAGP from ClinVar PMID:24140113; 3 more
- IFT27: IAGP from ClinVar PMID:25741868
- IFT38: IAGP from ClinVar PMID:25741868
- IFT74 (intraflagellar transport 74): IAGP from ClinVar PMID:25741868
- IFT81: IAGP from ClinVar PMID:25741868; IAGP from ClinVar PMID:26275418
- IMPDH1 (inosine monophosphate dehydrogenase 1): IAGP from ClinVar; IAGP from ClinVar PMID:14981049; IAGP from ClinVar PMID:15851576; 5 more
- IMPG1: IAGP from ClinVar; IAGP from ClinVar PMID:17576681; IAGP from ClinVar PMID:23993198; 2 more
- IMPG2: IAGP from ClinVar; IAGP from ClinVar PMID:16199547; IAGP from ClinVar PMID:17576681; 3 more
- INPP5E: IAGP from ClinVar; IAGP from ClinVar PMID:15786477; IAGP from ClinVar PMID:19668216; 1 more
- INVS: IAGP from ClinVar PMID:24610927; IAGP from ClinVar PMID:25741868
- IQCB1: IAGP from ClinVar; IAGP from ClinVar PMID:15723066; IAGP from ClinVar PMID:23559409; 1 more
- IREB2: IAGP from ClinVar PMID:25741868
- JAG1: IAGP from ClinVar PMID:11180599; IAGP from ClinVar PMID:25741868
- KCNV2: IAGP from ClinVar; IAGP from ClinVar PMID:16909397; IAGP from ClinVar PMID:17896311; 5 more
- KIAA0586: IAGP from ClinVar PMID:25741868
- KIAA1549: IAGP from ClinVar; IAGP from ClinVar PMID:25741868
- KIF11: IAGP from ClinVar; IAGP from ClinVar PMID:25741868
- KIF3B (kinesin family member 3B): IAGP from ClinVar PMID:25741868
- KIZ: IAGP from ClinVar; IAGP from ClinVar PMID:24680887; IAGP from ClinVar PMID:25741868; 1 more
- KLHL7: IAGP from ClinVar; IAGP from ClinVar PMID:19520207; IAGP from ClinVar PMID:25741868; 1 more
- LAMA1 (laminin subunit alpha 1): IAGP from ClinVar PMID:25741868
- LCA5: IAGP from ClinVar; IAGP from ClinVar PMID:16199547; IAGP from ClinVar PMID:17546029; 3 more
- LRAT: IAGP from ClinVar; IAGP from ClinVar PMID:21217109; IAGP from ClinVar PMID:22559933; 1 more
- LRIT3: IAGP from ClinVar PMID:25741868
- LRP2: IAGP from ClinVar; IAGP from ClinVar PMID:28041643
- LRP5: IAGP from ClinVar; IAGP from ClinVar PMID:11719191; IAGP from ClinVar PMID:15346351; 5 more
- LZTFL1: IAGP from ClinVar PMID:25741868
- MAK: IAGP from ClinVar; IAGP from ClinVar PMID:21148103; IAGP from ClinVar PMID:21835304; 3 more
- MAPKAPK3: IAGP from ClinVar PMID:25741868
- MCAT: IAGP from ClinVar PMID:25741868
- MERTK: IAGP from ClinVar; IAGP from ClinVar PMID:15111602; IAGP from ClinVar PMID:16199547; 9 more
- MFN2 (mitofusin 2): IAGP from ClinVar PMID:17576681; IAGP from ClinVar PMID:25741868
- MFSD8: IAGP from ClinVar PMID:19177532; IAGP from ClinVar PMID:25741868
- MIEF1: IAGP from ClinVar PMID:25741868
- MKKS (MKKS centrosomal shuttling protein): IAGP from ClinVar PMID:12107442; IAGP from ClinVar PMID:25741868
- MKS1: IAGP from ClinVar PMID:23105016; IAGP from ClinVar PMID:25741868
- MTPAP: IAGP from ClinVar PMID:25741868
- MVK: IAGP from ClinVar; IAGP from ClinVar PMID:10369261; IAGP from ClinVar PMID:11313768; 3 more
- MYO7A: IAGP from ClinVar; IAGP from ClinVar PMID:10094549; IAGP from ClinVar PMID:10425080; 22 more
- NAALADL1: IAGP from ClinVar PMID:25741868
- NBAS: IAGP from ClinVar PMID:25741868
- NEK2: IAGP from ClinVar; IAGP from ClinVar PMID:25741868; IAGP from ClinVar PMID:28492532
- NEUROD1: IAGP from ClinVar; IAGP from ClinVar PMID:28492532
- NMNAT1: IAGP from ClinVar; IAGP from ClinVar PMID:20301475; IAGP from ClinVar PMID:22842227; 3 more
- NPHP1: IAGP from ClinVar PMID:10620543; IAGP from ClinVar PMID:25126106; IAGP from ClinVar PMID:25741868
- NPHP4: IAGP from ClinVar; IAGP from ClinVar PMID:12205563; IAGP from ClinVar PMID:21068128; 2 more
- NR2E3: IAGP from ClinVar; IAGP from ClinVar PMID:10655056; IAGP from ClinVar PMID:22711506; 2 more
- NR2F1: IAGP from ClinVar PMID:25741868
- NRL: IAGP from ClinVar; IAGP from ClinVar PMID:11879142; IAGP from ClinVar PMID:15591106; 3 more
- NYX: IAGP from ClinVar; IAGP from ClinVar PMID:11062472; IAGP from ClinVar PMID:12552565; 2 more
- OAT: IAGP from ClinVar PMID:1609808; IAGP from ClinVar PMID:1612597; IAGP from ClinVar PMID:16199547; 2 more
- OFD1: IAGP from ClinVar; IAGP from ClinVar PMID:25741868; IAGP from ClinVar PMID:28492532
- OPA1: IAGP from ClinVar; IAGP from ClinVar PMID:11440988; IAGP from ClinVar PMID:25741868
- OTX2 (orthodenticle homeobox 2): IAGP from ClinVar; IAGP from ClinVar PMID:22715480; IAGP from ClinVar PMID:25741868
- PAX2: IAGP from ClinVar; IAGP from ClinVar PMID:25741868
- PCARE: IAGP from ClinVar; IAGP from ClinVar PMID:20398886; IAGP from ClinVar PMID:21412943; 3 more
- PCDH15: IAGP from ClinVar; IAGP from ClinVar PMID:17576681; IAGP from ClinVar PMID:24033266; 1 more
- PCYT1A: IAGP from ClinVar PMID:17576681; IAGP from ClinVar PMID:25741868
- PDE6A: IAGP from ClinVar; IAGP from ClinVar PMID:10393062; IAGP from ClinVar PMID:16199547; 6 more
- PDE6B: IAGP from ClinVar; IAGP from ClinVar PMID:16199547; IAGP from ClinVar PMID:17267005; 10 more
- PDE6C: IAGP from ClinVar; IAGP from ClinVar PMID:16199547; IAGP from ClinVar PMID:19887631; 3 more
- PDE6G: IAGP from ClinVar; IAGP from ClinVar PMID:25741868; IAGP from ClinVar PMID:28492532
- PDE6H: IAGP from ClinVar PMID:22901948; IAGP from ClinVar PMID:25741868
- PDZD7: IAGP from ClinVar PMID:20440071; IAGP from ClinVar PMID:25741868
- PEX1: IAGP from ClinVar PMID:10447258; IAGP from ClinVar PMID:11389485; IAGP from ClinVar PMID:25741868; 1 more
- PEX26: IAGP from ClinVar PMID:25741868
- PEX6: IAGP from ClinVar PMID:15542397; IAGP from ClinVar PMID:28492532
- PEX7: IAGP from ClinVar PMID:17576681
- PHYH: IAGP from ClinVar PMID:10767344; IAGP from ClinVar PMID:14974078; IAGP from ClinVar PMID:25741868; 1 more
- PITPNM3 (PITPNM family member 3): IAGP from ClinVar; IAGP from ClinVar PMID:25741868; IAGP from ClinVar PMID:28492532
- PLK4: IAGP from ClinVar PMID:25741868
- PNPLA6 (patatin like domain 6, lysophospholipase): IAGP from ClinVar; IAGP from ClinVar PMID:25480986; IAGP from ClinVar PMID:25741868
- POC5: IAGP from ClinVar PMID:25642776; IAGP from ClinVar PMID:25741868
- POMGNT1 (protein O-linked mannose N-acetylglucosaminyltransferase 1 (beta 1,2-)): IAGP from ClinVar; IAGP from ClinVar PMID:25741868
- PRDM13: IAGP from ClinVar; IAGP from ClinVar PMID:25741868; IAGP from ClinVar PMID:28492532
- PROM1: IAGP from ClinVar; IAGP from ClinVar PMID:16199547; IAGP from ClinVar PMID:17576681; 6 more
- PROS1: IAGP from ClinVar PMID:10613647; IAGP from ClinVar PMID:11019964; IAGP from ClinVar PMID:22627591; 1 more
- PRPF3: IAGP from ClinVar; IAGP from ClinVar PMID:11773002; IAGP from ClinVar PMID:25741868; 2 more
- PRPF31 (pre-mRNA processing factor 31): IAGP from ClinVar; IAGP from ClinVar PMID:11545739; IAGP from ClinVar PMID:16199547; 12 more
- PRPF4 (pre-mRNA splicing tri-snRNP complex factor PRPF4): IAGP from ClinVar; IAGP from ClinVar PMID:24419317; IAGP from ClinVar PMID:24959063; 2 more
- PRPF6: IAGP from ClinVar; IAGP from ClinVar PMID:17576681; IAGP from ClinVar PMID:25356976; 1 more
- PRPF8: IAGP from ClinVar; IAGP from ClinVar PMID:11468273; IAGP from ClinVar PMID:17061239; 4 more
- PRPH2: EXP from CTD PMID:28723922; IAGP from ClinVar; IAGP from ClinVar PMID:10193525; 17 more
- PRPS1: IAGP from ClinVar; IAGP from ClinVar PMID:24961627; IAGP from ClinVar PMID:25741868; 1 more
- RAB28: IAGP from ClinVar; IAGP from ClinVar PMID:25741868
- RAX2: IAGP from ClinVar; IAGP from ClinVar PMID:25741868; IAGP from ClinVar PMID:25789692; 1 more
- RB1: IAGP from ClinVar PMID:25741868
- RBP3: IAGP from ClinVar; IAGP from ClinVar PMID:17576681; IAGP from ClinVar PMID:19074801; 5 more
- RBP4: IAGP from ClinVar PMID:25741868
- RCBTB1: IAGP from ClinVar PMID:25741868
- RD3: IAGP from ClinVar PMID:25741868
- RDH12: EXP from CTD PMID:18048336
- REEP6: IAGP from ClinVar PMID:25741868; IAGP from ClinVar PMID:28492532
- RGR: IAGP from ClinVar; IAGP from ClinVar PMID:10581022; IAGP from ClinVar PMID:25741868
- RGS9: IAGP from ClinVar PMID:11262419; IAGP from ClinVar PMID:25741868
- RHO: IAGP from ClinVar; IAGP from ClinVar PMID:10189219; IAGP from ClinVar PMID:10668933; 28 more
- RHOA: IAGP from ClinVar PMID:25741868
- RIMS1: IAGP from ClinVar; IAGP from ClinVar PMID:12659814; IAGP from ClinVar PMID:23591405; 2 more
- RLBP1: IAGP from ClinVar; IAGP from ClinVar PMID:10102299; IAGP from ClinVar PMID:11301032; 4 more
- ROM1: IAGP from ClinVar; IAGP from ClinVar PMID:11297544; IAGP from ClinVar PMID:25741868; 1 more
- RP1: IAGP from ClinVar; IAGP from ClinVar PMID:11139241; IAGP from ClinVar PMID:11527933; 12 more
- RP1L1: IAGP from ClinVar; IAGP from ClinVar PMID:20826268; IAGP from ClinVar PMID:22605915; 2 more
- RP2: IAGP from ClinVar; IAGP from ClinVar PMID:10937588; IAGP from ClinVar PMID:10942419; 7 more
- RP9: IAGP from ClinVar; IAGP from ClinVar PMID:12032732; IAGP from ClinVar PMID:25741868
- RPE65: EXP from CTD PMID:9326941; IAGP from ClinVar; IAGP from ClinVar PMID:10766140; 11 more
- RPGR: EXP from CTD PMID:11857109; IAGP from ClinVar; IAGP from ClinVar PMID:10480356; 21 more
- RPGRIP1: EXP from CTD PMID:12920076; IAGP from ClinVar; IAGP from ClinVar PMID:11528500; 5 more
- RPGRIP1L: IAGP from ClinVar PMID:25741868; IAGP from ClinVar PMID:28492532
- RS1: IAGP from ClinVar; IAGP from ClinVar PMID:10220153; IAGP from ClinVar PMID:12417531; 3 more
- RTN4IP1: IAGP from ClinVar PMID:25741868
- SAG: IAGP from ClinVar; IAGP from ClinVar PMID:15234147; IAGP from ClinVar PMID:23591405; 3 more
- SAMD11: IAGP from ClinVar PMID:25741868
- SCAPER: IAGP from ClinVar PMID:25741868
- SCLT1: IAGP from ClinVar PMID:16199547; IAGP from ClinVar PMID:25741868
- SDCCAG8: IAGP from ClinVar PMID:25741868
- SEMA4A: IAGP from ClinVar; IAGP from ClinVar PMID:25307848; IAGP from ClinVar PMID:25741868; 1 more
- SEMA6B: IAGP from ClinVar PMID:25741868
- SLC24A1: IAGP from ClinVar; IAGP from ClinVar PMID:12037007; IAGP from ClinVar PMID:20850105; 1 more
- SLC25A46: IAGP from ClinVar PMID:25741868
- SLC4A7: IAGP from ClinVar PMID:25741868
- SLC6A6: IAGP from ClinVar PMID:25741868
- SLC7A14: IAGP from ClinVar; IAGP from ClinVar PMID:25741868
- SNRNP200 (small nuclear ribonucleoprotein U5 subunit 200): IAGP from ClinVar; IAGP from ClinVar PMID:19878916; IAGP from ClinVar PMID:21618346; 4 more
- SPATA7: IAGP from ClinVar; IAGP from ClinVar PMID:19268277; IAGP from ClinVar PMID:25741868; 1 more
- SPG7: IAGP from ClinVar PMID:16534102; IAGP from ClinVar PMID:18799786; IAGP from ClinVar PMID:25741868
- SPP2: IAGP from ClinVar; IAGP from ClinVar PMID:25741868; IAGP from ClinVar PMID:28492532
- SSBP1: IAGP from ClinVar PMID:25741868
- SYT1: IAGP from ClinVar PMID:15456828
- TEAD1: IAGP from ClinVar PMID:25741868
- TMEM237: IAGP from ClinVar PMID:25741868
- TOPORS: IAGP from ClinVar; IAGP from ClinVar PMID:17924349; IAGP from ClinVar PMID:25741868; 1 more
- TRNT1: IAGP from ClinVar; IAGP from ClinVar PMID:24033266; IAGP from ClinVar PMID:25193871; 2 more
- TRPM1: IAGP from ClinVar; IAGP from ClinVar PMID:16199547; IAGP from ClinVar PMID:17576681; 4 more
- TSPAN12: IAGP from ClinVar PMID:17576681; IAGP from ClinVar PMID:20159112; IAGP from ClinVar PMID:25741868
- TTC8: IAGP from ClinVar; IAGP from ClinVar PMID:16308660; IAGP from ClinVar PMID:17576681; 1 more
- TTLL5: IAGP from ClinVar; IAGP from ClinVar PMID:16199547; IAGP from ClinVar PMID:24791901; 2 more
- TTPA: IAGP from ClinVar PMID:25741868
- TUB: IAGP from ClinVar PMID:25741868
- TUBB4B (tubulin beta 4B class IVb): IAGP from ClinVar PMID:25741868
- TUBGCP4: IAGP from ClinVar PMID:25741868
- TUBGCP6: IAGP from ClinVar PMID:25741868
- TULP1: IAGP from ClinVar; IAGP from ClinVar PMID:10549638; IAGP from ClinVar PMID:15024725; 11 more
- UBAP1L: IAGP from ClinVar PMID:25741868
- USH1C: IAGP from ClinVar; IAGP from ClinVar PMID:10973247; IAGP from ClinVar PMID:12136232; 3 more
- USH1G: IAGP from ClinVar PMID:25741868
- USH2A: IAGP from ClinVar; IAGP from ClinVar PMID:10729113; IAGP from ClinVar PMID:10775529; 32 more
- USP45: IAGP from ClinVar PMID:25741868
- VCAN: IAGP from ClinVar; IAGP from ClinVar PMID:25741868; IAGP from ClinVar PMID:28492532
- VPS13B: IAGP from ClinVar; IAGP from ClinVar PMID:15141358
- WDPCP: IAGP from ClinVar PMID:25741868
- WDR19: IAGP from ClinVar; IAGP from ClinVar PMID:25741868; IAGP from ClinVar PMID:28492532
- WDR45: IAGP from ClinVar PMID:23176820
- WFS1: IAGP from ClinVar PMID:10679252; IAGP from ClinVar PMID:11244483; IAGP from ClinVar PMID:11295831; 4 more
- WHRN: IAGP from ClinVar PMID:20352026; IAGP from ClinVar PMID:24033266; IAGP from ClinVar PMID:25741868; 1 more
- YME1L1: IAGP from ClinVar PMID:25741868
- ZFYVE26 (zinc finger FYVE-type containing 26): IAGP from ClinVar PMID:25741868
- ZNF408 (zinc finger protein 408): IAGP from ClinVar; IAGP from ClinVar PMID:23716654; IAGP from ClinVar PMID:25741868; 1 more
- ZNF423: IAGP from ClinVar PMID:25741868
- ZNF513: IAGP from ClinVar; IAGP from ClinVar PMID:25741868; IAGP from ClinVar PMID:28492532

Shown not to apply (1):
- PRPH2 : no association, IAGP PMID:9690896

Further genes annotated to more specific terms (168):
ABCD4, ACAN, ACVR1C, AGTPBP1, AIFM1, ALPK1, AMBN, AMH, ANKRD11, ARL2, ASNS, ATP6V1B1, BARD1, BBIP1, BCAN, BLOC1S1-RDH5, C10orf105, C1QTNF5, CARD9, CASP7, CAT, CCDC28B, CCDC66, CDKN1A, CEP19,
CFAP20, CFAP418-AS1, CHD2, CLCN4, CNGA1, CNKSR1, CNTF, COL4A4, COQ8B, CRB2, CREBBP, CRH, CRLF1, CRYBA1, CUX2, DGKQ, DSE, EDN1, ELAC2, EPG5, FCGR1A, FGFR2, FLVCR2, FTH1, GPHN,
GRIN2B, GUCA1A, HDAC6, HECW2, HGF, HIVEP2, HKDC1, HTRA1, IDH3G, IFT122, IFT43, IFT57, IFT88, IL1A, IL1B, INHBA, ITGA4, ITM2B, ITPRID2, KCNH2, KCNH8, KL, KLB, KLC4, LARGE1,
LCK, LMAN1, LOC101927157, LOC122152296, LOC126805793, LOC126806252, LOC126806529, LOC126860392, LOC129932519, LOC129932532, LOC129932535, LOC129932544, LOC129999258, LOC132088648, LOC132088651, LOC132088654, LOC132088660, MAGEL2, MED12, MFRP, MIR204, MORC2, MSTO1, MT-ATP6, MT-ND1,
MT-TH, MT-TK, MT-TS2, MT-TY, MT2A, MYO6, NGF, OCRL, OR4F5, OTOA, P3H2, PANK2, PBX3, PF4, PHLDA1, PIGT, PMM2, POC1B, POGZ, POLR3B, PPARGC1A, PPP2R3C, PPT1, PRCD, PRKCG,
PRPF31-AS1, PSAP, PTEN, PTPRC, PUF60, RAD21, RDH11, RDH5, RIMS2, RIPK1, RIPK3, RNU4-2, RNU6-1, RNU6-2, RNU6-8, RNU6-9, RRM2B, RYR1, SAXO6, SERPINF1, SH3RF1, SLC19A2, SLC34A3, SLC35A2, SOD1,
SOD2, STX3, TBC1D32, TBCK, TBX5, TFAM, TIMP3, TLCD3B, TMEM216, TMEM67, UNC119, USH2A-AS1, VDR, VEGFA, VSX2, VWA8, WDR35, ZFHX4

Disease: fundus dystrophy
A group of disorders involving predominantly the posterior portion of the ocular fundus, due to degeneration in the sensory layer of the RETINA; RETINAL PIGMENT EPITHELIUM; BRUCH MEMBRANE; CHOROID; or a combination of these tissues.
Identifier: DOID:8501
Synonyms: retinal dystrophies; Retinal Dystrophy
Parent terms: is a eye disease; is a retinal degeneration
Child terms with annotated genes: cone-rod dystrophy (125); Bothnia retinal dystrophy (1); Boucher-Neuhauser syndrome (2); retinitis pigmentosa (275); fundus albipunctatus (7); dystrophies primarily involving the retinal pigment epithelium (5); hereditary retinal dystrophy (2); Retinal Dystrophy, Juvenile Cataracts, and Short Stature Syndrome (1); RETINAL DYSTROPHY AND IRIS COLOBOMA WITH OR WITHOUT CONGENITAL CATARACT (1); RETINAL DYSTROPHY WITH OR WITHOUT EXTRAOCULAR ANOMALIES (1); Myoectodermal Gonadal Dysgenesis Syndrome (2); Retinal Dystrophy, Iris Coloboma, and Comedogenic Acne Syndrome (1); RETINAL DYSTROPHY WITH INNER RETINAL DYSFUNCTION AND GANGLION CELL ABNORMALITIES (17); Retinal Dystrophy, Optic Nerve Edema, Splenomegaly, Anhidrosis, and Migraine Headache Syndrome (1); Retinal Dystrophy with or without Macular Staphyloma (1); Retinal Dystrophy and Microvillus Inclusion Disease (1); Retinal Dystrophy, Early Onset Severe (7); Retinal Dystrophy and Obesity (1)
